Organism: Gallus gallus
Source: Gene Ontology annotations
Aspect: molecular function
Evidence codes: IBA biological aspect of ancestor; IEA electronic annotation

Genes annotated directly (2):
- SUCLG1: enables, IEA; IBA
- SUCLG2: enables, IEA

GO term: succinate-CoA ligase (GDP-forming) activity
Catalysis of the reaction: GTP + succinate + CoA = GDP + succinyl-CoA + phosphate.
Identifier: GO:0004776
Parent terms: is a succinate-CoA ligase activity
